Organism: Homo sapiens
Source: Enrichr library Jensen TISSUES
Set type: genes or proteins expressed in a tissue or cell type
Resource: http://tissues.jensenlab.org/

Genes (15):
ADAM7 ADGRL1 C3 CALR EPHX4 LGALS3BP LMLN LY6E SENP3 TCN2 TEX28P2 TLR2 TNFRSF10C TRIM33 ZFP2

Gene set: Trypomastigote
